# exocytosis

Organism: Macaca mulatta
Source: Gene Ontology annotations
Aspect: biological process
Evidence codes: IBA biological aspect of ancestor; IEA electronic annotation; ISS sequence or structural similarity

A process of secretion by a cell that results in the release of intracellular molecules (e.g. hormones, matrix proteins) contained within a membrane-bounded vesicle. Exocytosis can occur either by full fusion, when the vesicle collapses into the plasma membrane, or by a kiss-and-run mechanism that involves the formation of a transient contact, a pore, between a granule (for example of chromaffin cells) and the plasma membrane. The latter process most of the time leads to only partial secretion of the granule content. Exocytosis begins with steps that prepare vesicles for fusion with the membrane (tethering and docking) and ends when molecules are secreted from the cell.

Genes annotated directly (2):
- PRSS12 (serine protease 12): involved in, IEA; ISS
- CCL3 (chemokine (C-C motif) ligand 3): involved in, ISS

Genes annotated directly: involved in, IEA; IBA (12):
CDK16, EXOC1, EXOC2, EXOC3, EXOC4, EXOC6, EXOC6B, EXOC7, RAB11A, SNAP25, SYTL1, SYTL2

Genes annotated directly: involved in, IEA (15):
- ARFGEF1 (ADP ribosylation factor guanine nucleotide exchange factor 1)
- ARFGEF2 (ADP ribosylation factor guanine nucleotide exchange factor 2)
- CCL5 (C-C motif chemokine ligand 5)
- CCL8 (C-C motif chemokine ligand 8)
- CCR1 (C-C motif chemokine receptor 1)
- EXOC3L2 (exocyst complex component 3 like 2)
- EXOC8 (exocyst complex component 8)
- MIA3 (MIA SH3 domain ER export factor 3)
- RAB11B (RAB11B, member RAS oncogene family)
- RAB3A (RAB3A, member RAS oncogene family)
- RIMS1 (regulating synaptic membrane exocytosis 1)
- RIMS2 (regulating synaptic membrane exocytosis 2)
- RIMS3 (regulating synaptic membrane exocytosis 3)
- RIMS4 (regulating synaptic membrane exocytosis 4)
- SYCN (syncollin)

Genes annotated directly: involved in, IBA (42):
- STXBP5L (syntaxin binding protein 5L)
- STX2 (syntaxin 2)
- STX19 (syntaxin 19)
- STX11 (syntaxin 11)
- RAB27A (RAB27A, member RAS oncogene family)
- RAB15 (RAB15, member RAS oncogene family)
- SNAP47 (synaptosome associated protein 47)
- STXBP5 (syntaxin binding protein 5)
- SCAMP4 (secretory carrier membrane protein 4)
- RAB40B (RAB40B, member RAS oncogene family)
- CADPS (calcium dependent secretion activator)
- RAB8B (RAB8B, member RAS oncogene family)
- VAMP7 (vesicle associated membrane protein 7)
- WASHC1 (WASH complex subunit 1)
- RAB13 (RAB13, member RAS oncogene family)
- WASHC3 (WASH complex subunit 3)
- EXOC5 (exocyst complex component 5)
- SYTL3 (synaptotagmin like 3)
- SCAMP3 (secretory carrier membrane protein 3)
- RAB40A (RAB40A, member RAS oncogene family)
- RAB40AL (RAB40A, member RAS oncogene family-like)
- RAB12 (RAB12, member RAS oncogene family)
- SCAMP2 (secretory carrier membrane protein 2)
- RAB25 (RAB25, member RAS oncogene family)
- RAB8A (RAB8A, member RAS oncogene family)
- STX1A (syntaxin 1A)
- RAB40C (RAB40C, member RAS oncogene family)
- STX4 (syntaxin 4)
- SCAMP5 (secretory carrier membrane protein 5)
- RAB3B (RAB3B, member RAS oncogene family)
- RAB27B (RAB27B, member RAS oncogene family)
- RAB3D (RAB3D, member RAS oncogene family)
- RAB10 (RAB10, member RAS oncogene family)
- STX1B (syntaxin 1B)
- WIPF3 (WAS/WASL interacting protein family member 3)
- STX17 (syntaxin 17)
- LOC114675552
- SCAMP1 (secretory carrier membrane protein 1)
- SNAP29 (synaptosome associated protein 29)
- TSPAN6 (tetraspanin 6)
- SYTL5 (synaptotagmin like 5)
- CADPS2 (calcium dependent secretion activator 2)

Genes annotated directly: involved in, IBA; IEA (4):
- EXOC3L1 (exocyst complex component 3 like 1)
- EXOC3L4 (exocyst complex component 3 like 4)
- SNAP23 (synaptosome associated protein 23)
- TNFAIP2 (TNF alpha induced protein 2)

Further genes annotated to more specific terms (81):
- ABCA12 (ATP binding cassette subfamily A member 12)
- ANXA3 (annexin A3)
- APOLD1 (apolipoprotein L domain containing 1)
- CLNK (cytokine dependent hematopoietic cell linker)
- COPS5 (COP9 signalosome subunit 5)
- CORO1A (coronin 1A)
- CPLX1 (complexin 1)
- CPLX3 (complexin 3)
- CPLX4 (complexin 4)
- CRHBP (corticotropin releasing hormone binding protein)
- DOC2A (double C2 domain alpha)
- DOC2B (double C2 domain beta)
- DOC2G (double C2 domain gamma)
- EFR3A (EFR3 homolog A)
- EQTN (equatorin)
- FCER1A (Fc epsilon receptor Ia)
- FCER1G (Fc epsilon receptor Ig)
- FCGR3 (Fc gamma receptor III)
- GNAI1 (G protein subunit alpha i1)
- GNAQ (G protein subunit alpha q)
- GRP (gastrin releasing peptide)
- KIT (KIT proto-oncogene, receptor tyrosine kinase)
- MRGPRX2 (MAS related GPR family member X2)
- MYH10 (myosin heavy chain 10)
- MYH9 (myosin heavy chain 9)
- NAPA (NSF attachment protein alpha)
- NKD2 (NKD inhibitor of WNT signaling pathway 2)
- NR4A3 (nuclear receptor subfamily 4 group A member 3)
- OTOF (otoferlin)
- PLEK (pleckstrin)
- PPFIA3 (PTPRF interacting protein alpha 3)
- PPP3CB (protein phosphatase 3 catalytic subunit beta)
- PRRT2 (proline rich transmembrane protein 2)
- RAB11FIP1 (RAB11 family interacting protein 1)
- RAB11FIP2 (RAB11 family interacting protein 2)
- RAB11FIP5 (RAB11 family interacting protein 5)
- RAB26 (RAB26, member RAS oncogene family)
- RAB31 (RAB31, member RAS oncogene family)
- RAB44 (RAB44, member RAS oncogene family)
- RPH3A (rabphilin 3A)
- RPH3AL (rabphilin 3A like (without C2 domains))
- SACM1L (SAC1 like phosphatidylinositide phosphatase)
- SCN11A (sodium voltage-gated channel alpha subunit 11)
- SLC18A2 (solute carrier family 18 member A2)
- SNAPIN (SNAP associated protein)
- SNCA (synuclein alpha)
- STEAP2 (STEAP2 metalloreductase)
- STX3 (syntaxin 3)
- STXBP1 (syntaxin binding protein 1)
- STXBP2 (syntaxin binding protein 2)
- STXBP3 (syntaxin binding protein 3)
- SV2A (synaptic vesicle glycoprotein 2A)
- SYK (spleen associated tyrosine kinase)
- SYN2 (synapsin II)
- SYNGR1 (synaptogyrin 1)
- SYNGR2 (synaptogyrin 2)
- SYNGR3 (synaptogyrin 3)
- SYNGR4 (synaptogyrin 4)
- SYT1 (synaptotagmin 1)
- SYT11 (synaptotagmin 11)
- SYT13 (synaptotagmin 13)
- SYT2 (synaptotagmin 2)
- SYT4 (synaptotagmin 4)
- SYT5 (synaptotagmin 5)
- SYT6 (synaptotagmin 6)
- SYT7 (synaptotagmin 7)
- SYT8 (synaptotagmin 8)
- SYT9 (synaptotagmin 9)
- TMED10 (transmembrane p24 trafficking protein 10)
- TMEM167A (transmembrane protein 167A)
- TMEM79 (transmembrane protein 79)
- TPH1 (tryptophan hydroxylase 1)
- TRAPPC11 (trafficking protein particle complex subunit 11)
- TSG101 (tumor susceptibility 101)
- TSPAN18 (tetraspanin 18)
- UNC13A (unc-13 homolog A)
- UNC13B (unc-13 homolog B)
- UNC13C (unc-13 homolog C)
- VAMP2 (vesicle associated membrane protein 2)
- VAMP8 (vesicle associated membrane protein 8)
- ZP4 (zona pellucida glycoprotein 4)

Identifier: GO:0006887
Synonyms: vesicle exocytosis
Parent terms: is a vesicle-mediated transport; is a secretion by cell
Child terms with annotated genes: constitutive secretory pathway (3); regulated exocytosis (92); exocytic insertion of neurotransmitter receptor to postsynaptic membrane (4); exocytic process (28); autophagosome-dependent secretion (1); exosomal secretion (3)
